Organism: Saccharomyces cerevisiae S288C
Source: Saccharomyces Genome Database phenotype annotations

Genes whose perturbation gives this phenotype (6):
- SMC2 (condensin subunit SMC2): null, heterozygous diploid, mutant cell population is depleted in S phase cells relative to a wild type population PMID:23531409
- YCG1 (condensin subunit YCG1): null, heterozygous diploid, mutant cell population is depleted in S phase cells relative to a wild type population PMID:23531409
- TPD3 (protein phosphatase 2A structural subunit TPD3): null, homozygous diploid, mutant cell population is depleted in S phase cells relative to a wild type population PMID:23531409
- MUS81 (Mus81p): null, heterozygous diploid, mutant cell population is depleted in S phase cells relative to a wild type population PMID:23531409
- RAD9 (chromatin-binding protein RAD9): null, heterozygous diploid, mutant cell population is depleted in S phase cells relative to a wild type population PMID:23531409; null, homozygous diploid, mutant cell population is depleted in S phase cells relative to a wild type population PMID:23531409
- TUM1 (thiosulfate sulfurtransferase): null, heterozygous diploid, mutant cell population is depleted in S phase cells relative to a wild type population PMID:23531409

Phenotype: cell cycle progression in S phase: decreased duration
Progression of cells through S phase, the part of the mitotic cell cycle where DNA synthesis occurs.
